African swine fever virus LIS57: curated Gene Ontology annotations
Source: UniProt-GOA
Evidence codes: ISS sequence or structural similarity

host cell endoplasmic reticulum lumen (cellular component, GO:0044166)
- V118 (Protein MGF 110-6L): located in, ISS

host cell endoplasmic reticulum-Golgi intermediate compartment (cellular component, GO:0044172)
- LIS124-2 (Protein MGF 110-4L-B): located in, ISS
- LIS124-1 (Protein MGF 110-4L): located in, ISS
